Organism: Arabidopsis thaliana
Source: Gene Ontology annotations
Aspect: biological process
Evidence codes: IEA electronic annotation; TAS traceable author statement

Genes annotated directly (1):
- MYB3 (myb domain protein 3): acts upstream of or within, TAS PMID:12068110

Genes annotated directly: involved in, IEA (4):
- PAL1 (PHE ammonia lyase 1)
- PAL3 (phenyl alanine ammonia-lyase 3)
- PAL2 (phenylalanine ammonia-lyase 2)
- PAL4 (phenylalanine ammonia-lyase 4)

GO term: cinnamic acid biosynthetic process
The chemical reactions and pathways resulting in the formation of cinnamic acid, 3-phenyl-2-propenoic acid.
Identifier: GO:0009800
Synonyms: cinnamic acid anabolism; cinnamic acid biosynthesis; cinnamic acid formation; cinnamic acid synthesis; cinnamylic acid biosynthesis; cinnamylic acid biosynthetic process
Parent terms: is a phenylpropanoid biosynthetic process; is a cinnamic acid metabolic process; is a monocarboxylic acid biosynthetic process; is a olefinic compound biosynthetic process
